Organism: Bos taurus
Source: Gene Ontology annotations
Aspect: biological process
Evidence codes: IEA electronic annotation

Genes annotated directly (1):
- NPPC (natriuretic peptide C): involved in, IEA

GO term: cumulus cell differentiation
The process in which a subpopulation of granulosa cells surrounding the oocyte acquires the specialized features of an ovarian cumulus cell.
Identifier: GO:0001549
Synonyms: ovarian cumulus cell differentiation
Parent terms: is a developmental process involved in reproduction; is a granulosa cell differentiation; part of antral ovarian follicle growth; part of fused antrum stage
